Set: Premature Death MP:0002083
Species: Mus musculus
Database: Enrichr library MGI Mammalian Phenotype Level 4 2024
Set type: genes associated with a phenotype
Resource: http://www.informatics.jax.org/

Genes (942):
Abca5, Abcb1b, Abcc9, Abcg5, Abl1, Acadl, Acadvl, Acan, Acd, Ace, Ache, Ackr3, Acss1, Acta1, Actb, Actg1, Actn4, Acvrl1, Adam17, Adamts13, Adgrf5, Aff2, Aga, Aggf1, Agk,
Agl, Agpat1, Agpat2, Agr2, Agrn, Ahr, Aifm1, Aire, Ak7, Akap10, Akap12, Akt1, Aktip, Alox15, Amph, Ank, Ank1, Ank2, Ank3, Anp32b, Ap1m2, Apaf1, Apc, Apoe, App,
Aprt, Aqp11, Aqp2, Ar, Arhgap1, Arhgdia, Arid4a, Arx, Asah1, Asl, Aspa, Asph, Ass1, Asxl1, Asxl2, Atad1, Atcay, Atm, Atn1, Atp1a3, Atp2a2, Atp2b1, Atp6v0a4, Atp7a, Atp8a2,
Atp9a, Atrn, Atxn1, Atxn7, Aurkb, B3gnt5, B4galt1, Bad, Bag3, Bcat2, Bckdk, Bcl2, Bcl2l11, Bcl6, Bcs1l, Bdkrb2, Bdnf, Bhlha15, Bicc1, Bicd2, Bloc1s6, Bmal1, Bmi1, Bmp7, Bpnt1,
Braf, Brca2, Bsn, Bub1b, C1galt1, C1qa, C9orf72, Ca12, Cacna1a, Cacna1c, Cacna2d2, Cacnb4, Camk2a, Camk4, Canx, Cap2, Capn5, Cask, Casp3, Casr, Cav1, Cavin3, Cbs, Cbx2, Ccdc85c,
Ccdc88a, Cd22, Cd2ap, Cd47, Cdc73, Cdk5r1, Cdk5rap2, Cdkn1a, Cdkn1b, Cdkn2b, Cdon, Cebpa, Cebpb, Cebpe, Cecr2, Celf4, Cers1, Cetn2, Cfap45, Cfc1, Cfh, Cftr, Chchd10, Chd2, Chd7,
Chfr, Chordc1, Chrna3, Chrnb2, Chrne, Chuk, Cisd2, Clcn1, Clcn3, Clcn7, Clcnka, Cldn4, Clec16a, Clec1b, Cln3, Cln6, Cln8, Clp1, Clpp, CMAHP, Cnr1, Cntnap1, Col10a1, Col1a1, Col3a1,
Col4a1, Col4a3, Col4a4, Col4a5, Colq, Coq9, Cox7a1, Cplx1, Crebbp, Crhr1, Cripto, Csf1, Csrp3, Ctc1, Ctnnb1, Ctsa, Ctsd, Ctsf, Ctsg, Cubn, Cux1, Cxcl12, Cyld, Cys1, Dab1,
Dand5, Dazap1, Dbh, Dcx, Degs1, Derl2, Des, Dguok, Dll1, Dlx1, Dmrt3, Dnaaf5, Dnajc11, Dnajc3, Dnajc5, Dnase1, Dnm1, Dnmt3a, Drd1, Drd2, Drgx, Dst, Dync1h1, E2f1, E2f2,
E2f3, E2f4, E2f5, Eaf2, Ebf1, Ecm1, Edaradd, Edn2, Edn3, Ednrb, Eef1a2, Eef1d, Efemp1, Efnb2, Egfr, Eif2b4, Eif2b5, Elp2, Eml1, En1, Eng, Enpp1, Epb41l3, Epm2a, Eps15l1,
Ercc1, Ercc2, Ercc5, Errfi1, Ethe1, Etv1, Exo1, Ext1, F13a1, F3, F7, F9, Fads1, Fancm, Fasl, Fas, Fbn1, Fbxl20, Fbxo4, Fbxo41, Fcgr2b, Fen1, Fezf2, Fga, Fgf23,
Fgfr2, Fgfr3, Fhit, Fig4, Fkbp1a, Fkbp1b, Flna, Flnb, Flt3, Fn1, Fos, Foxa2, Foxf1, Foxn1, Foxo3, Foxp2, Foxp3, Fryl, Fus, Fxn, Fxr1, Fzd4, Fzd9, Fzr1, G6pc1,
Gabbr1, Gabbr2, Gabra1, Gabrb3, Gad2, Gadd45a, Galc, Galnt11, Gan, Gap43, Gars1, Gas2l3, Gata1, Gata2, Gbe1, Gcg, Gdf7, Gfi1, Gja1, Glb1, Gldc, Gli2, Glis2, Glra1, Cycs,
Gnai2, Gnao1, Gne, Gng3, Gnpat, Gnptab, Gns, Golga2, Golm1, Gpt2, Gpx7, Gria2, Grin1, Grm1, Grn, Gsn, Gstk1, Gstz1, Gsx1, Gucy1b1, GULOP, Gusb, Hadhb, Hat1, Hax1,
Hbegf, Hcn2, Helt, Hephl1, Hexb, Hey2, Hgs, Hgsnat, Hip1, HLA-DMA, HLA-DQB1, Hmbs, Hmgb1, Hmox1, Hnf1a, Hnrnph2, Hoxb2, Hoxb8, Hoxc4, Hprt1, Hpse2, Hr, Hrc, Hsd11b2, Hsd17b2,
Hsd17b4, Hspg2, Htr2c, Htr3a, Htra2, Htt, Hyal2, Hydin, Ica1, Icam1, Id4, Ids, Idua, Ifng, Ift56, Igf1, Ighm, Ighmbp2, Ikzf1, Ikzf3, Il10, Il1rn, Il2, Il2ra, Il2rb,
Il4ra, Il6st, Impa1, Ing1, Inha, Inhba, Inpp4a, Inpp5d, INS, Iqgap2, Iqsec2, Irag1, Irf2, Irf8, Irs1, Irs2, Itga11, Itga7, Itgb2, Itgb3, Itpkb, Itpr1, Itsn1, Jag1, Jak2,
Jak3, Jam3, Jhy, Kat6a, Kcna1, Kcna2, Kcnab2, Elk3, Kcnj6, Kcnj8, Kcnma1, Kcnq2, Kcnq3, Kcnt1, Kdm5b, Kdm6a, Kif22, Kif26a, Kif27, Kif6, Kirrel1, Kit, Kitl, Kl, Klf3,
Klf8, Klhl20, Klk4, Kmt2a, Kras, Lactb2, Lama2, Lama5, Lamp2, Large1, Lat, Lbr, Ldb3, Lemd2, Lep, Lepr, Lgi1, Lgr4, Lhx3, Lhx8, Lig4, Lipa, Lmna, Lmod2, Lmx1a,
Lpin1, Lpo, Lrig2, Lrrc7, Lrrc8a, Lyn, Lyz1, Lztr1, Magi2, Man2a1, Map1b, Map3k14, Mapk3, Mapkapk5, Matr3, Mboat7, Mcm2, Mcm3, Mcm4, Mcoln1, Mcph1, Mdfic, Mdga2, Mdm2, Mecp2,
Med30, Mef2a, Meg3, Met, Mfsd12, Mgp, Mgrn1, Mir128-2, MIR146A, MIR199A2, Mir9-2, Mitf, Mlh1, Mlxipl, Atr, Mmp14, Mmut, Mocos, Mpz, Mrpl3, Msh2, Msh6, Msi1, Msra, Mta2,
Psap, Mthfr, Mtm1, Mtss1, Mtus1, Muc2, Muc5b, Musk, Mxi1, Myb, Myh11, Myh6, Myl2, Myo5a, Mzf1, Nabp2, Naglu, Napa, Napb, Nat8l, Ncf2, Ncoa3, Ndfip1, Ndrg1, Ndrg2,
Ndufa1, Ndufs4, Ndufs6, Nedd4l, Nek1, Nek8, Neu1, Neurod2, Neurod4, Nexmif, Nfe2l2, Nfia, Nfic, Nfkb1, Nfkb2, Nfkbia, Ngf, Nherf1, Nhlh1, Ninj1, Nipbl, Nkx2-2, Nlk, Nodal, Myc,
Nos1, Nos2, Nos3, Notch2, Notch3, Noto, Npas4, Npc1, Npc2, Nphp3, Cnp, Npr1, Npr2, Npr3, Nr5a1, Nrp1, Nsmce2, Ntan1, Ntrk1, Ntrk3, Nup35, Oca2, Ociad1, Odad2, Opa3,
Ophn1, Ostm1, Otc, Otx1, Otx2, Oxr1, Papss2, Pax5, Pax6, Pax7, Pax8, Pcgf2, Pclo, Pcsk1, Pcsk2, Pdcd1, Pdcd4, Pdgfa, Pdgfra, Pdss2, Per2, Pfdn1, Pfdn5, Pfkm, Pgc,
Ggt1, Phip, Pi4k2a, Pik3c2a, Pik3r1, Pitpna, Pkhd1, Pla2g6, Plau, Plcg2, Plg, Plod1, Plp1, Pmm2, Pms2, Pnpla2, Pnpla7, Pold1, Pole, Polg, Pou4f3, Pparg, Ppib, Ppm1d, Ppp1r13l,
Ppp3ca, Ppp3r1, Ppt1, Ppt2, Prdm2, Prdx1, Prf1, Mbp, Prkcd, Pkd1, Pkd2, Prkdc, Prkg1, Prkn, Prnp, Prop1, Psen1, Psmb10, Ptch1, Pten, Ptgs2, Ptpn11, Ptpn2, Ptpn22, Ptpn6,
Ptprc, Ptprd, Ptprs, Pts, Pura, Pycr2, Qki, Rab8a, Rad23b, Rad50, Raf1, Rara, Rarg, Rasa3, Rasal2, Rassf1, Rassf2, Rassf9, Rb1, Rbl1, Rbm20, Recql4, Rel, Rela, Relb,
Reln, Ret, Rfx2, Rfx4, Rgn, Rhbdf1, Rims2, Rint1, Rit1, Rnd3, Zfp36, Rnf220, Rnf8, Ro60, Rock1, Rock2, Rogdi, Rpa1, Rpl5, Rps21, Rps27l, Rps7, Rps9, Rrm2b, Runx1t1,
Runx2, Rxrg, Ryr1, S1pr2, Sack1h, Sall1, Sall4, Samd4, Samd9l, Satb1, Sav1, Scamp5, Scarb2, Sclt1, Scn1a, Scn1b, Scn5a, Scn8a, Scyl1, Selenop, Sema3a, Senp2, Serp1, Serpinc1, Sgcd,
Sgcg, Sgms1, Sgpl1, Sgsh, Sh3bp2, Sh3pxd2a, Shank3, SIAH1, Sirt1, Sirt6, Sirt7, Slc12a2, Slc17a5, Slc17a7, Slc18a2, Slc19a2, Slc19a3, Slc1a2, Slc22a5, Slc25a46, Slc26a2, Slc26a3, Slc29a3, Slc2a4, Slc30a10,
Slc30a5, Slc3a1, Slc40a1, Slc4a1, Slc4a10, Slc4a2, Slc52a3, Slc5a1, Slc6a3, Slc6a5, Slc7a10, Slc7a7, Slc9a1, Slit3, Smad3, Smarcad1, Smn1, Smpd1, Snap25, Snap91, Snx10, Socs1, Socs7, Sod1, Son,
Xdh, Sos1, Sox1, Sox10, Sox2, Sp4, Sp6, Spag6, Spi1, Spr, Spry1, Spry2, Spta1, Sptb, Sptbn1, Sptbn4, Sptssb, Sqstm1, Src, Srgap3, Srrm3, Ss18l1, Ssbp2, Stag1, Stam,
Stim1, Stim2, Stk11, Stk36, Strbp, Stub1, Stx1b, Sulf1, Sulf2, Sult4a1, Sumf1, Surf1, Sv2a, Tank, Tardbp, Tax1bp1, Tbce, Tbx3, Tcf3, Tcirg1, Tenm3, Tert, Tet2, Tfcp2l1, Tgfb1,
Tgfbi, Tgfbr1, Tgfbr2, Tgm2, Thbs2, Thra, Thrb, THUMPD3-AS1, Timm23, Timp3, Tk1, Tle4, Tle5, Tlr2, Tlr7, Tlx2, Tnf, Tnfaip3, Tnfrsf11a, Tnfrsf13b, Tnfsf11, Tnip1, Tnn, Tnnt2, Tns2,
Top3b, Topors, Tor1a, TP63, Tpbg, Tph2, Tpo, Tpp1, Tpt1, Trak1, Trex1, Trib2, Trim37, Trim54, Trp53, Trp53bp1, Trp73, Trpc3, Trpm6, Tsc1, Tshr, Ttn, Tubb4a, Tusc2, Twsg1,
Tyr, Uchl1, Ugt8a, Ulk4, Unc93b1, Ung, Uox, Uqcrfs1, Usf2, Usp14, Usp18, Vamp8, Vax1, Vdr, Vgll4, Vip, Vkorc1, Vti1b, Wasf1, Wnt3a, Wnt9b, Wt1, Wwox, Wwtr1, Zbtb20,
Zc3h12a, Zc4h2, Zdhhc13, Zeb1, Zfhx3, Zfp106, Zfp14, Zfp148, Zfp212, Zfp24, Zfp423, Zfp521, Zic1, Zic3, Zic5, Zmpste24, Zmynd10
